# Death Sudden Cardiac

Organism: Homo sapiens
Source: miEAA, miRWalk Diseases mature

microRNAs (1):
hsa-miR-1-3p
